Organism: Homo sapiens
Source: Harmonizome dataset HMDB Metabolites of Enzymes
Set type: metabolite
Association: protein-metabolite associations by manual literature curation
Measurement: association by literature curation

Genes (42):
ABHD4, ATP10A, ATP10B, ATP10D, ATP11A, ATP11B, ATP11C, ATP8A1, ATP8A2, ATP8B1, ATP8B2, ATP8B3, ATP8B4, ATP9A, CEPT1, NAPEPLD, PEBP1, PEBP4, PEMT, PISD, PLA2G10, PLA2G12B, PLA2G1B, PLA2G2D, PLA2G2E,
PLA2G2F, PLA2G3, PLA2G4A, PLA2G4B, PLA2G5, PLA2G6, PLD1, PLD2, PLD3, PLD4, PLSCR1, PLSCR2, PLSCR3, PLSCR4, PLSCR5, PLTP, SELENOI

Gene set: PE(18:3(6Z,9Z,12Z)/18:3(9Z,12Z,15Z))
Link: http://www.hmdb.ca/metabolites/HMDB09128
